Gene set: dlg4
Organism: Homo sapiens
Source: Harmonizome dataset GeneRIF Biological Term Annotations
Set type: biological term
Association: gene-biological term associations from literature-supported statements describing functions of genes
Measurement: association by literature curation
discs, large homolog 4 (Drosophila). This gene encodes a member of the membrane-associated guanylate kinase (MAGUK) family. It heteromultimerizes with another MAGUK protein, DLG2, and is recruited into NMDA receptor and potassium channel clusters. These two MAGUK proteins may interact at postsynaptic sites to form a multimeric scaffold for the clustering of receptors, ion channels, and associated signaling proteins. Multiple transcript variants encoding different isoforms have been found for this gene. [provided by RefSeq, Jul 2008] (NCBI Entrez Gene Database, 1742)

Genes (4):
- DLG4 (discs large MAGUK scaffold protein 4)
- DRD1 (dopamine receptor D1)
- GABARAP (GABA type A receptor-associated protein)
- HOMER1 (homer scaffold protein 1)
